GO term: cAMP-dependent protein kinase regulator activity
Species: Candida albicans SC5314
Database: Gene Ontology annotations
Description: Modulation of the activity of the enzyme cAMP-dependent protein kinase.
Identifier: GO:0008603
Synonyms: 3',5' cAMP-dependent protein kinase regulator activity; 3',5'-cAMP-dependent protein kinase regulator activity; adenosine 3',5'-cyclophosphate-dependent protein kinase regulator activity; cyclic AMP-dependent protein kinase regulator activity
Parent terms: is a protein kinase regulator activity
Child terms with annotated genes: cAMP-dependent protein kinase inhibitor activity (3)
Aspect: molecular function
Evidence codes: IDA direct assay; IEA electronic annotation; IGI genetic interaction

Genes annotated directly (1):
- BCY1 (cAMP-dependent protein kinase regulatory subunit): enables, IDA PMID:9523695; IGI with CGD:CAL0006348 PMID:14871949; IEA

Further genes annotated to more specific terms (2):
- CAALFM_C405970WA (uncharacterized protein)
- KEL1 (Kel1p)
